# cell fate transformation WBPhenotype:0000414

Organism: Caenorhabditis elegans
Source: WormEnrichr library RNAi Phenotypes WormBase 2018
Set type: genes associated with a phenotype

Genes (56):
- pop-1 (Protein pop-1)
- dyn-1 (Dynamin)
- mex-5 (Zinc finger protein mex-5)
- lag-2 (Protein lag-2)
- mdt-29 (Mediator of RNA polymerase II transcription subunit 29)
- wrm-1 (Armadillo repeat-containing protein wrm-1)
- skn-1 (BZIP domain-containing protein;Protein skinhead-1)
- skr-2 (Skp1-related protein)
- par-6 (Partitioning defective protein 6)
- arf-6 (ADP-ribosylation factor 6)
- pie-1 (Pharynx and intestine in excess protein 1)
- apx-1 (Anterior pharynx in excess protein 1;Delta-like protein;EGF-like domain-containing protein)
- sel-8 (Protein lag-3)
- let-418 (Protein let-418)
- rba-1 (putative histone-binding protein rba-1)
- gld-2 (Poly(A) RNA polymerase gld-2;polynucleotide adenylyltransferase)
- mex-3 (Growth-regulating factor;K Homology domain-containing protein)
- pcn-1 (Proliferating cell nuclear antigen)
- mex-1 (C3H1-type domain-containing protein)
- mab-5 (Homeobox protein mab-5)
- lit-1 (Serine/threonine kinase NLK)
- arf-1 (ADP-ribosylation factor 1-like 2)
- tir-1 (ADP-ribosyl cyclase/cyclic ADP-ribose hydrolase;NAD(+) hydrolase tir-1;Sterile alpha and TIR motif-containing protein 1)
- wwp-1 (E3 ubiquitin-protein ligase wwp-1)
- sknr-1 (BZIP domain-containing protein)
- cbp-1 (Protein cbp-1)
- lag-1 (Suppressor of hairless protein homolog)
- rpn-8 (26S proteasome non-ATPase regulatory subunit 7)
- chd-3 (Chromodomain-helicase-DNA-binding protein 3 homolog)
- mep-1 (MOG interacting and ectopic P-granules protein 1)
- cnt-2 (Arf-GAP with ANK repeat and PH domain-containing protein cnt-2)
- kin-19 (Casein kinase I isoform alpha)
- pig-1 (Maternal embryonic leucine zipper kinase)
- rab-5 (small monomeric GTPase)
- mom-4 (Mitogen-activated protein kinase kinase kinase mom-4)
- sys-1 (Beta-catenin homolog sys-1)
- bar-1 (Beta-catenin/armadillo-related protein 1)
- dbl-1 (Protein dbl-1)
- dsl-1 (Delta-like protein dsl-1)
- arf-5 (ADP-ribosylation factor)
- sma-9 (Transcription factor sma-9)
- mom-2 (Protein mom-2)
- par-2 (RING-type domain-containing protein)
- gld-1 (Female germline-specific tumor suppressor gld-1)
- chaf-1 (Chromatin assembly factor 1 subunit A dimerization domain-containing protein)
- apr-1 (Adenomatous polyposis coli protein;Adenomatous polyposis coli protein-related protein 1)
- mpdu-1 (Mannose-P-dolichol utilization defect 1 protein homolog)
- ceh-34 (Homeobox protein ceh-34)
- sptf-3 (Specificity protein transcription factor 3)
- glp-1 (glp-1/Notch intracellular domain)
- cul-1 (Cullin-1)
- cdc-25.1 (M-phase inducer phosphatase cdc-25.1)
- chaf-2 (CAF1B/HIR1 beta-propeller domain-containing protein)
- sma-3 (Dwarfin sma-3)
- src-1 (Tyrosine protein-kinase src-1)
- gsk-3 (Glycogen synthase kinase-3)
